Organism: Homo sapiens
Source: Rat Genome Database disease ontology annotations
Evidence codes: IAGP association of genotype and phenotype

Genes annotated directly (1):
- CILK1 (ciliogenesis associated kinase 1): IAGP from OMIM; IAGP from ClinVar PMID:28492532

Disease: juvenile myoclonic epilepsy 10
A juvenile myoclonic epilepsy that has material basis in heterozygous mutation in ICK on chromosome 6p12.1.
Identifier: DOID:0111325
Synonyms: EJM10
Parent terms: is a juvenile myoclonic epilepsy
